Organism: Caenorhabditis elegans
Source: WormEnrichr library GO Biological Process AutoRIF
Set type: genes linked to the term through PubMed papers that mention both

Genes (108):
goa-1 ins-33 nuo-1 myo-2 hsd-1 age-1 daf-18 daf-2 ins-3 wts-1 ncr-1 daf-28 ins-4 ins-7 srbc-66 ocr-2 ist-1 bec-1 unc-3 ins-1 par-5 pek-1 lin-12 nhl-2 daf-11
ins-17 pyp-1 let-60 din-1 hsf-1 dpy-21 srbc-64 nhr-2 vps-34 daf-4 tph-1 daf-1 nhr-1 daf-12 pdfr-1 daf-36 adh-1 tax-2 sma-6 asp-1 lgg-1 alh-1 akt-1 ain-1 ins-6
F46C5.9 sepa-1 cut-5 sbt-1 daf-3 tax-4 rop-1 lin-46 daf-5 nape-1 daf-22 dex-1 mrpl-36 che-2 cysl-3 lgg-2 scd-1 daf-9 dbl-1 cki-2 dod-24 C56E6.2 lin-29 daf-7 daf-8
atgl-1 F40A3.3 cut-3 lin-42 lin-28 lin-14 che-3 sfa-1 cki-1 hbl-1 elt-1 hsp-90 egl-30 C06A6.4 rsp-3 daf-16 ins-35 Y105E8A.20 unc-51 let-363 clec-60 daf-14 ins-18 nape-2 lea-1
daf-15 lro-1 cut-1 unc-31 scd-2 sir-2.1 glc-1 mlt-10

Gene set: dauer larval development (GO:0040024)
